Cancer cell, Undefined, Early T-cell progenitor acute lymphoblastic leukemia
Homo sapiens, CellMarker 2.0

Cell Ontology: CL:0001064
Papers: Enhancer Hijacking Drives Oncogenic BCL11B Expression in Lineage-Ambiguous Stem Cell Leukemia. Cancer discovery 2021 (PMID 34103329)
Tissue: Undefined
Condition: Early T-cell progenitor acute lymphoblastic leukemia

Marker genes (1):
- MPO (myeloperoxidase): experiment (PMID 34103329)
